Organism: Mus musculus
Source: Gene Ontology annotations
Aspect: biological process
Evidence codes: IBA biological aspect of ancestor; IEA electronic annotation; ISO sequence orthology

Genes annotated directly (4):
- Bhmt (betaine-homocysteine methyltransferase): involved in, IBA; ISO
- Bhmt2 (betaine-homocysteine methyltransferase 2): involved in, IBA; IEA; ISO
- Mtr (5-methyltetrahydrofolate-homocysteine methyltransferase): involved in, IEA
- Nit2 (nitrilase family, member 2): involved in, IEA; ISO

GO term: L-methionine salvage
Any process that generates L-methionine from derivatives of it, without de novo synthesis.
Identifier: GO:0071267
Parent terms: is a amino acid salvage; is a L-methionine biosynthetic process
